sixty
Homo sapiens, Harmonizome dataset GeneRIF Biological Term Annotations

Set type: biological term
Association: gene-biological term associations from literature-supported statements describing functions of genes
Measurement: association by literature curation

Genes (15):
- BMAL1 (basic helix-loop-helix ARNT like 1)
- BRCA1 (BRCA1 DNA repair associated)
- BRCA2 (BRCA2 DNA repair associated)
- CAT (catalase)
- CLOCK (clock circadian regulator)
- CYBB (cytochrome b-245 beta chain)
- FUT2 (fucosyltransferase 2 (H blood group))
- GLRX5 (glutaredoxin 5)
- GPX1 (glutathione peroxidase 1)
- IL31 (interleukin 31)
- NOX1 (NADPH oxidase 1)
- NOX4 (NADPH oxidase 4)
- PER2 (period circadian regulator 2)
- SLC19A2 (solute carrier family 19 member 2)
- SOD1 (superoxide dismutase 1)
